hepatitis C pathway
Homo sapiens, Rat Genome Database Pathway Ontology annotations

The hepatitis C virus is the causative agent of hepatitis C, a chronic liver disease in humans. The virus interferes with several signaling and regulatory pathways in the host cells.

Identifier: PW:0001055
Synonyms: chronic hepatitis C pathway; hepatitis C infection pathway; hepatitis C virus infection pathway; hepatitis nonA nonB pathway; NANBH pathway; Viral hepatitis C pathway
Parent terms: is a infectious disease pathway
Evidence codes: IEA electronic annotation

Genes annotated directly: IEA from KEGG (134):
- AKT1 (AKT serine/threonine kinase 1)
- AKT2 (AKT serine/threonine kinase 2)
- AKT3 (AKT serine/threonine kinase 3)
- ARAF (A-Raf proto-oncogene, serine/threonine kinase)
- BAD (BCL2 associated agonist of cell death)
- BRAF (B-Raf proto-oncogene, serine/threonine kinase)
- CD81 (CD81 molecule)
- CDKN1A (cyclin dependent kinase inhibitor 1A)
- CHUK (component of inhibitor of nuclear factor kappa B kinase complex)
- CLDN1 (claudin 1)
- CLDN10 (claudin 10)
- CLDN11 (claudin 11)
- CLDN14 (claudin 14)
- CLDN15 (claudin 15)
- CLDN16 (claudin 16)
- CLDN17 (claudin 17)
- CLDN18 (claudin 18)
- CLDN19 (claudin 19)
- CLDN2 (claudin 2)
- CLDN20 (claudin 20)
- CLDN22 (claudin 22)
- CLDN23 (claudin 23)
- CLDN3 (claudin 3)
- CLDN4 (claudin 4)
- CLDN5 (claudin 5)
- CLDN6 (claudin 6)
- CLDN7 (claudin 7)
- CLDN8 (claudin 8)
- CLDN9 (claudin 9)
- CXCL8 (C-X-C motif chemokine ligand 8)
- EGF (epidermal growth factor)
- EGFR (epidermal growth factor receptor)
- EIF2AK1 (eukaryotic translation initiation factor 2 alpha kinase 1)
- EIF2AK2 (eukaryotic translation initiation factor 2 alpha kinase 2)
- EIF2AK3 (eukaryotic translation initiation factor 2 alpha kinase 3)
- EIF2AK4 (eukaryotic translation initiation factor 2 alpha kinase 4)
- EIF2S1 (eukaryotic translation initiation factor 2 subunit alpha)
- EIF3E (eukaryotic translation initiation factor 3 subunit E)
- GRB2 (growth factor receptor bound protein 2)
- GSK3B (glycogen synthase kinase 3 beta)
- HRAS (HRas proto-oncogene, GTPase)
- IFIT1 (interferon induced protein with tetratricopeptide repeats 1)
- IFIT1B (interferon induced protein with tetratricopeptide repeats 1B)
- IFNA1 (interferon alpha 1)
- IFNA10 (interferon alpha 10)
- IFNA13 (interferon alpha 13)
- IFNA14 (interferon alpha 14)
- IFNA16 (interferon alpha 16)
- IFNA17 (interferon alpha 17)
- IFNA2 (interferon alpha 2)
- IFNA21 (interferon alpha 21)
- IFNA4 (interferon alpha 4)
- IFNA5 (interferon alpha 5)
- IFNA6 (interferon alpha 6)
- IFNA7 (interferon alpha 7)
- IFNA8 (interferon alpha 8)
- IFNAR1 (interferon alpha and beta receptor subunit 1)
- IFNAR2 (interferon alpha and beta receptor subunit 2)
- IFNB1 (interferon beta 1)
- IKBKB (inhibitor of nuclear factor kappa B kinase subunit beta)
- IKBKE (inhibitor of nuclear factor kappa B kinase subunit epsilon)
- IKBKG (inhibitor of nuclear factor kappa B kinase regulatory subunit gamma)
- IRF1 (interferon regulatory factor 1)
- IRF3 (interferon regulatory factor 3)
- IRF7 (interferon regulatory factor 7)
- IRF9 (interferon regulatory factor 9)
- JAK1 (Janus kinase 1)
- KRAS (KRas proto-oncogene, GTPase)
- LDLR (low density lipoprotein receptor)
- MAPK1 (mitogen-activated protein kinase 1)
- MAPK10 (mitogen-activated protein kinase 10)
- MAPK11 (mitogen-activated protein kinase 11)
- MAPK12 (mitogen-activated protein kinase 12)
- MAPK13 (mitogen-activated protein kinase 13)
- MAPK14 (mitogen-activated protein kinase 14)
- MAPK3 (mitogen-activated protein kinase 3)
- MAPK8 (mitogen-activated protein kinase 8)
- MAPK9 (mitogen-activated protein kinase 9)
- MAVS (mitochondrial antiviral signaling protein)
- NFKB1 (nuclear factor kappa B subunit 1)
- NFKBIA (NFKB inhibitor alpha)
- NR1H3 (nuclear receptor subfamily 1 group H member 3)
- NRAS (NRAS proto-oncogene, GTPase)
- OAS1 (2'-5'-oligoadenylate synthetase 1)
- OAS2 (2'-5'-oligoadenylate synthetase 2)
- OAS3 (2'-5'-oligoadenylate synthetase 3)
- OCLN (occludin)
- PDK1 (pyruvate dehydrogenase kinase 1)
- PIAS1 (protein inhibitor of activated STAT 1)
- PIAS2 (protein inhibitor of activated STAT 2)
- PIAS3 (protein inhibitor of activated STAT 3)
- PIAS4 (protein inhibitor of activated STAT 4)
- PIK3CA (phosphatidylinositol-4,5-bisphosphate 3-kinase catalytic subunit alpha)
- PIK3CB (phosphatidylinositol-4,5-bisphosphate 3-kinase catalytic subunit beta)
- PIK3CD (phosphatidylinositol-4,5-bisphosphate 3-kinase catalytic subunit delta)
- PIK3CG (phosphatidylinositol-4,5-bisphosphate 3-kinase catalytic subunit gamma)
- PIK3R1 (phosphoinositide-3-kinase regulatory subunit 1)
- PIK3R2 (phosphoinositide-3-kinase regulatory subunit 2)
- PIK3R3 (phosphoinositide-3-kinase regulatory subunit 3)
- PIK3R5 (phosphoinositide-3-kinase regulatory subunit 5)
- PPARA (peroxisome proliferator activated receptor alpha)
- PPP2CA (protein phosphatase 2 catalytic subunit alpha)
- PPP2CB (protein phosphatase 2 catalytic subunit beta)
- PPP2R1A (protein phosphatase 2 scaffold subunit Aalpha)
- PPP2R1B (protein phosphatase 2 scaffold subunit Abeta)
- PPP2R2A (protein phosphatase 2 regulatory subunit Balpha)
- PPP2R2B (protein phosphatase 2 regulatory subunit Bbeta)
- PPP2R2C (protein phosphatase 2 regulatory subunit Bgamma)
- PPP2R2D (protein phosphatase 2 regulatory subunit Bdelta)
- PSME3 (proteasome activator subunit 3)
- RAF1 (Raf-1 proto-oncogene, serine/threonine kinase)
- RELA (RELA proto-oncogene, NF-kB subunit)
- RIGI (RNA sensor RIG-I)
- RIPK1 (receptor interacting serine/threonine kinase 1)
- RNASEL (ribonuclease L)
- RXRA (retinoid X receptor alpha)
- SCARB1 (scavenger receptor class B member 1)
- SOCS3 (suppressor of cytokine signaling 3)
- SOS1 (SOS Ras/Rac guanine nucleotide exchange factor 1)
- SOS2 (SOS Ras/Rho guanine nucleotide exchange factor 2)
- STAT1 (signal transducer and activator of transcription 1)
- STAT2 (signal transducer and activator of transcription 2)
- STAT3 (signal transducer and activator of transcription 3)
- TBK1 (TANK binding kinase 1)
- TICAM1 (TIR domain containing adaptor molecule 1)
- TLR3 (toll like receptor 3)
- TNF (tumor necrosis factor)
- TNFRSF1A (TNF receptor superfamily member 1A)
- TP53 (tumor protein p53)
- TRADD (TNFRSF1A associated via death domain)
- TRAF2 (TNF receptor associated factor 2)
- TRAF3 (TNF receptor associated factor 3)
- TRAF6 (TNF receptor associated factor 6)
- TYK2 (tyrosine kinase 2)
